# dendrite development

Organism: Macaca mulatta
Source: Gene Ontology annotations
Aspect: biological process
Evidence codes: IBA biological aspect of ancestor; IEA electronic annotation

The process whose specific outcome is the progression of the dendrite over time, from its formation to the mature structure.

Genes annotated directly (1):
- F7DYX8: involved in, IBA; IEA

Genes annotated directly: involved in, IBA (10):
LST1, NTN5, MCF2, MAP1S, NTN1, NTN3, MAP1A, MAP1B, SCARF1, KLHL1

Genes annotated directly: involved in, IEA (7):
- ACTL6B (actin like 6B)
- CD3E (CD3 epsilon subunit of T-cell receptor complex)
- FLRT1 (fibronectin leucine rich transmembrane protein 1)
- GPR37 (G protein-coupled receptor 37)
- MPDZ (multiple PDZ domain crumbs cell polarity complex component)
- PRICKLE1 (prickle planar cell polarity protein 1)
- TRAPPC4 (trafficking protein particle complex subunit 4)

Further genes annotated to more specific terms (28):
ABITRAM BLOC1S6 BTBD3 CAMK2A CDC42 CHRNA7 CTNND2 DLG4 DOCK10 EPHB1 EPHB2 EPHB3 LRP4 MAP2 MAP6 MAPK8IP2 PHACTR1 PTN SDC2 SHANK1 SHANK3 SLC12A5 SRGAP2 TAOK2 TMEM106B
WASL WNT7A ZNF365

Identifier: GO:0016358
Parent terms: is a neuron projection development; is a anatomical structure development
Child terms with annotated genes: dendrite morphogenesis (24); dendritic spine development (15); basal dendrite development (1)
